# Stapes ankylosis

Organism: Homo sapiens
Source: Human Phenotype Ontology gene annotations

Stapes ankylosis refers to congenital or acquired fixation of the stapes (the stirrup-shaped small bone or ossicle in the middle ear), which is associated with conductive hearing resulting from impairment of the sound-conduction mechanism (the external auditory canal, tympanic membrane, and/or middle-ear ossicles).

Genes with this phenotype in their diseases (6):
- ABCC6 (ATP binding cassette subfamily C member 6): Generalized arterial calcification of infancy (ORPHA:51608, occasional)
- ENPP1 (ectonucleotide pyrophosphatase/phosphodiesterase 1): Generalized arterial calcification of infancy (ORPHA:51608, occasional)
- IL11RA (interleukin 11 receptor subunit alpha): craniosynostosis and dental anomalies (OMIM:614188, 1/2)
- NOG (noggin): multiple synostoses syndrome 1 (OMIM:186500); Stapes Ankylosis with Broad Thumbs and Toes (OMIM:184460, very frequent); proximal symphalangism 1 (OMIM:185800, frequent)
- POU3F4 (POU class 3 homeobox 4): X-linked mixed hearing loss with perilymphatic gusher (OMIM:304400); Xq21 microdeletion syndrome (ORPHA:1435, frequent)
- RAD21 (RAD21 cohesin complex component): Cornelia de Lange syndrome 4 (OMIM:614701, 1/2)

Identifier: HP:0000381
Synonyms: Stapes fixation
Parent terms: is a Abnormal stapes morphology
Child terms with annotated genes: Congenital stapes ankylosis (1)
